Organism: Homo sapiens
Source: Enrichr library CCLE Proteomics 2020
Set type: proteins with high abundance in a cell line or tissue by mass spectrometry
Resource: https://portals.broadinstitute.org/ccle

Genes (464):
ZBTB12 PNKP STAM2 MSX1 MAST4 TMEM51 TESK2 RPLP2 ATP5F1D UGT1A10 FBRSL1 VMAC HPGD HSD17B1 SIDT2 POLR2F CA9 ZC3H4 HIBCH RASEF CFH SP6 AGR2 LIMD1 RTEL1
C2CD2 TBX3 FMR1 NHS HOXA13 NECTIN1 RGL3 FABP6 LTBP2 HMGCS2 ARHGEF28 COP1 THAP1 PSG5 MRPL34 SPRR3 ZNF552 TOB2 CECR2 DYNC1I2 SNX4 SORBS1 AIMP1 ISCA2 ARL15
MICALL1 BLNK SBF1 FRMPD1 CROT MANF AKIP1 ZNF823 TSNARE1 FABP4 CLEC3B NCOA2 MECOM ID1 RCN1 AP3B2 LRRC1 CREB1 BCL11B PCSK6 FOCAD COBLL1 PCP4L1 CDK5RAP3 SLC23A2
ANTXR2 ARHGAP32 BPHL KIZ TSPAN14 PPP1R12A AMMECR1L DYNC1I1 IFI27L2 CST4 STARD5 SOX4 TFE3 PMP2 NPC2 CBFA2T2 TNFAIP8 TNFRSF10B SLC14A1 RAPH1 SOX13 YTHDC1 ZFYVE26 RBPMS MRNIP
MAP4K3 LYPD6B OCRL ZBTB1 KLF3 FYCO1 CHAC1 CRYBG1 MEIS2 BRPF1 HSD17B2 NIPBL TMEM238 LEO1 GATM APLF FSBP MPLKIP NFRKB MYH14 CENPL EIF1AY FOSL2 PLIN4 CRYBG3
ACTBL2 LIN7C PIAS2 SLC9A1 PALMD GLTP TAF15 RXRA HTATSF1 SNCB TOMM20 LDHB IVD SH2D3A CETN2 RNF43 ZNF503 CST1 RRAGD ZNF385A LSM3 TAF2 CYB5A SSH3 ISCU
SELENOF MAML3 CCNT1 PYGO1 DENND4C MTCL1 IL1RN NDUFS4 NPTXR SPINK1 ARGLU1 TOB1 TRIP4 PPP1R37 CEP120 DCAF1 PSCA CLMB PEX19 PPP1R3G CAT KMT2D PRR14 THBD ASXL3
ANKRD12 GTF2I AMACR CCSER1 DDR1 BCAT2 BPGM HNRNPH3 MRPS25 MYO9A HNMT ZNF845 F9 NKIRAS2 ALDH5A1 JUNB MARK1 PPP1R12B CASKIN1 LOXL1 HSPA1A VSIG2 WDR20 SLITRK6 ERMP1
SH3GL2 TIMM13 CSTB CHMP4C NOTCH3 LYPLA1 NPRL2 NHSL2 NEO1 PLXNB1 STAC JPH1 AP5M1 CFP FAM110C CHP1 BICRA SHROOM1 ETV3 EFNA5 NBN CCNT2 CP ATP8B1 MUC20
PLPP1 HBZ UNC119B PADI3 PPFIBP2 LAMTOR5 KIF1A SETD5 AQP3 NUBPL CLCA2 TNNC2 CALML3 FAM13A MRPL54 ZNF219 SLC25A28 RNF111 TMPRSS4 CLU RHBDD1 KHSRP SPR KHDRBS1 ALDH1L1
AP3S2 SH3D19 EIF2S2 WASL SPG11 MMP10 LDAH MYL3 PLEKHA5 FDFT1 AP5S1 GATA3 TRIM23 F10 PRSS2 PEX11A LY75 TBC1D2B LPP MERTK NR2F2 SEMA3F TIAM1 CLK2 GNB5
KIAA0753 NFU1 ASCC2 CAPRIN1 CCDC102B ZNF24 ZNF525 RIDA CHCHD6 MIX23 LIPT2 SCRIB NTAN1 SNCG PLEKHG3 SH3BP1 CALD1 ZNF74 SLIT3 AUTS2 ZMYM5 RSRC2 DLX3 ZNF655 BCAS1
GPX2 JMJD7 ZNF3 PFN2 LIMCH1 CA12 NDUFAF3 LPCAT3 SYTL4 ARHGAP6 VEGFA MAP9 ARPIN COA7 NDUFA2 CIC SLC15A1 PPRC1 PKN2 TRIM37 FAM193B CNOT3 AAK1 BOD1 PLEKHA7
IP6K1 CDC50B TGIF1 MVB12B EEIG1 C1orf53 EDARADD PTPRM CD2AP IWS1 UPK2 PAX9 MYL6 EFNB1 ASAH1 PTPN13 FARP2 INPP1 ERBIN SOWAHC INAVA ITPKC CNST GPNMB SSH1
ZNF770 PYGO2 ITGAM SMAD3 ASH1L MGST1 CHD6 CNOT2 CCAR2 STYK1 RNF185 MRPL47 PIK3IP1 BANK1 TMEM219 S100A11 ETHE1 MRPL12 NUDT14 ZNF611 CLCA4 GRHL1 NEDD4 SNX18 ENTPD5
ZDHHC5 CNOT12 KRT8 TRIP6 TJP2 TRAPPC10 TBC1D30 NMD3 CASKIN2 RBM15B SCPEP1 PRICKLE3 FBLN1 FOXA1 KGD4 FAM162A ZNF638 MST1R SRSF9 ZNF436 ACAA1 DHRS2 ZBTB18 LRRC7 INSR
HNRNPA0 EIF4G2 POLI AK3 SREK1 DGKB DGKA CC2D1A LRRFIP1 STON1 EML6 SUCLG2 FBXO21 CPSF6 FBP1 CDC42BPG EIF5 PPTC7 SUCLG1 KCNB1 AKR1C2 CCDC180 PAK4 RPTN MYZAP
ZNF704 DIPK1B TIMP2 NUDT12 NDUFV2 CTSH ZNF566 SH2D4A UBP1 ARID5B LRATD1 GPD1L DYRK1B PAK1 MAFF ANK3 PKP4 CXADR HEXB STK39 MAOA FGFR3 ALOX5 ABHD17C LIN7A
ZSCAN18 IDH1 THEM6 AKAP19 ZFHX3 TBC1D17 PEX1 PRKD1 MRE11 TESMIN PIK3C2B MTUS1 DDA1 EXPH5

Gene list: RT4 URINARY TRACT TenPx37
